# decreased fatty acid level

Organism: Mus musculus (genes given as human orthologs)
Source: Harmonizome dataset MPO Gene-Phenotype Associations
Set type: phenotype
Association: gene-phenotype associations from phenotyping studies of knockout mice
Measurement: association by various assays depending on phenotype

reduction in the concentration of aliphatic monocarboxylic acids derived from or contained in esterified form in an animal or vegetable fat, oil or wax; natural fatty acids commonly have a chain of 4 to 28 carbons (usually unbranched and even-numbered), which may be saturated or unsaturated (Mammalian Phenotype Ontology, MP_0005282)

Genes (87):
- AGPAT2 (1-acylglycerol-3-phosphate O-acyltransferase 2)
- HNF4A (hepatocyte nuclear factor 4 alpha)
- CRHR2 (corticotropin releasing hormone receptor 2)
- PPARG (peroxisome proliferator activated receptor gamma)
- SLC27A5 (solute carrier family 27 member 5)
- PEX7 (peroxisomal biogenesis factor 7)
- INPP5K (inositol polyphosphate-5-phosphatase K)
- FADS2 (fatty acid desaturase 2)
- CEBPB (CCAAT enhancer binding protein beta)
- CTF1 (cardiotrophin 1)
- DNAJC5G (DnaJ heat shock protein family (Hsp40) member C5 gamma)
- STARD10 (StAR related lipid transfer domain containing 10)
- PPARGC1B (PPARG coactivator 1 beta)
- CRBN (cereblon)
- RARRES2 (retinoic acid receptor responder 2)
- CAV1 (caveolin 1)
- SLC2A4 (solute carrier family 2 member 4)
- ABHD5 (abhydrolase domain containing 5, lysophosphatidic acid acyltransferase)
- MYO7A (myosin VIIA)
- DNAJC15 (DnaJ heat shock protein family (Hsp40) member C15)
- ACOT13 (acyl-CoA thioesterase 13)
- BSCL2 (BSCL2 lipid droplet biogenesis associated, seipin)
- NR1H4 (nuclear receptor subfamily 1 group H member 4)
- FGF21 (fibroblast growth factor 21)
- PABPC4 (poly(A) binding protein cytoplasmic 4)
- THRB (thyroid hormone receptor beta)
- PPM1L (protein phosphatase, Mg2+/Mn2+ dependent 1L)
- UCP1 (uncoupling protein 1)
- SIRT6 (sirtuin 6)
- STAT6 (signal transducer and activator of transcription 6)
- IFT80 (intraflagellar transport 80)
- PNPLA2 (patatin like domain 2, triacylglycerol lipase)
- CCL13 (C-C motif chemokine ligand 13)
- COQ4 (coenzyme Q4)
- ACTB (actin beta)
- BBS12 (Bardet-Biedl syndrome 12)
- ACSBG1 (acyl-CoA synthetase bubblegum family member 1)
- FABP3 (fatty acid binding protein 3)
- MGLL (monoglyceride lipase)
- NSUN2 (NOP2/Sun RNA methyltransferase 2)
- INPPL1 (inositol polyphosphate phosphatase like 1)
- CIDEA (cell death inducing DFFA like effector a)
- CRTC3 (CREB regulated transcription coactivator 3)
- APOA2 (apolipoprotein A2)
- SRA1 (steroid receptor RNA activator 1)
- CD36 (CD36 molecule (CD36 blood group))
- BCAT2 (branched chain amino acid transaminase 2)
- ANGPTL3 (angiopoietin like 3)
- FABP7 (fatty acid binding protein 7)
- CIDEC (cell death inducing DFFA like effector c)
- SCD (stearoyl-CoA desaturase)
- PEX1 (peroxisomal biogenesis factor 1)
- NUAK2 (NUAK family kinase 2)
- ADRA1B (adrenoceptor alpha 1B)
- ELOVL2 (ELOVL fatty acid elongase 2)
- PLIN2 (perilipin 2)
- FGL1 (fibrinogen like 1)
- MBOAT7 (membrane bound acylglycerophosphatidylinositol O-acyltransferase MBOAT7)
- DGAT2 (diacylglycerol O-acyltransferase 2)
- PLIN5 (perilipin 5)
- CBL (Cbl proto-oncogene)
- THEM5 (thioesterase superfamily member 5)
- AHSG (alpha 2-HS glycoprotein)
- CIDEB (cell death inducing DFFA like effector b)
- TNFAIP1 (TNF alpha induced protein 1)
- MLXIPL (MLX interacting protein like)
- CES1 (carboxylesterase 1)
- LIPE (lipase E, hormone sensitive type)
- ACACB (acetyl-CoA carboxylase beta)
- P2RY13 (purinergic receptor P2Y13)
- CHD7 (chromodomain helicase DNA binding protein 7)
- CREBBP (CREB binding lysine acetyltransferase)
- DUSP1 (dual specificity phosphatase 1)
- OED
- TNF (tumor necrosis factor)
- PHYH (phytanoyl-CoA 2-hydroxylase)
- FOXO1 (forkhead box O1)
- CRTC1 (CREB regulated transcription coactivator 1)
- CDH23 (cadherin related 23)
- NR1D2 (nuclear receptor subfamily 1 group D member 2)
- RNF7 (ring finger protein 7)
- LPIN1 (lipin 1)
- NCOA3 (nuclear receptor coactivator 3)
- AMACR (alpha-methylacyl-CoA racemase)
- DIXDC1 (DIX domain containing 1)
- SCP2 (sterol carrier protein 2)
- UCP3 (uncoupling protein 3)

Link: http://www.informatics.jax.org/searches/Phat.cgi?id=MP:0005282
